Facies
Homo sapiens, Comparative Toxicogenomics Database

Identifier: MESH:D019066

Marker or mechanism genes (10):
- ADAMTSL2 (ADAMTS like 2): PMID 18677313
- AFF4 (ALF transcription elongation factor 4): PMID 25730767
- CCBE1 (collagen and calcium binding EGF domains 1): PMID 19935664
- CHD8 (chromodomain helicase DNA binding protein 8): PMID 30670789
- DNMT3A (DNA methyltransferase 3 alpha): PMID 24614070
- FMR1 (fragile X messenger ribonucleoprotein 1): PMID 22043169
- JAG1 (jagged canonical Notch ligand 1): PMID 9207787, 9207788
- MSL3 (MSL complex subunit 3): PMID 30224647
- RAB40AL (RAB40A like): PMID 22581972
- TBCE (tubulin folding cofactor E): PMID 12389028
